PHENTOLAMINE MESYLATE
Homo sapiens, Harmonizome dataset DGIdb Drug Targets 2026

Link: https://dgidb.org/results?searchType=drug&searchTerms=PHENTOLAMINE MESYLATE
Set type: drug
Association: protein-drug associations by data aggregation and curation
Measurement: association by data aggregation

Genes (13):
ALPP, KCNJ11, TYMS, SLC2A4, ADRA2B, ADRA1B, ADRA1D, ADRA2A, ADRA2C, ADRA1A, KCNH2, CYP2D6, NFE2L2
